# ACRISORCIN

Organism: Homo sapiens
Source: Probes & Drugs

Targets (12):
- HPGD (15-hydroxyprostaglandin dehydrogenase): biochemical pActivity 4.5
- CASP1 (caspase 1): biochemical pActivity 4.9
- GLA (galactosidase alpha): biochemical pActivity 4.45
- CASP7 (caspase 7): biochemical pActivity 4.9
- USP2 (ubiquitin specific peptidase 2): biochemical pActivity 6.3
- RORC (RAR related orphan receptor C): biochemical pActivity 5.2
- ALDH1A1 (aldehyde dehydrogenase 1 family member A1): biochemical pActivity 4.6
- KDM4E (lysine demethylase 4E): biochemical pActivity 4.6
- GAA (alpha glucosidase): biochemical pActivity 4.45
- CYP3A4 (cytochrome P450 family 3 subfamily A member 4): biochemical pActivity 5.3
- HSD17B10 (hydroxysteroid 17-beta dehydrogenase 10): biochemical pActivity 4.6
- MAPT (microtubule associated protein tau): biochemical pActivity 4.5
